positive regulation of ATP biosynthetic process
Mus musculus, Gene Ontology annotations

Any process that activates or increases the frequency, rate or extent of ATP biosynthetic process.

Identifier: GO:2001171
Synonyms: positive regulation of ATP anabolism; positive regulation of ATP biosynthesis; positive regulation of ATP formation; positive regulation of ATP synthesis
Parent terms: is a positive regulation of purine nucleotide biosynthetic process; is a positive regulation of ATP metabolic process; is a regulation of ATP biosynthetic process
Regulates: positively regulates ATP biosynthetic process
Aspect: biological process
Evidence codes: IDA direct assay; IEA electronic annotation; IMP mutant phenotype; ISO sequence orthology

Genes annotated directly (6):
- Pid1 (phosphotyrosine interaction domain containing 1): involved in, IMP PMID:21080215
- Il4 (interleukin 4): involved in, IDA (occurs in microglial cell) PMID:29061364
- Ppara (peroxisome proliferator activated receptor alpha): acts upstream of, ISO
- Vcp (valosin containing protein): involved in, IEA; ISO
- Tmsb4x (thymosin, beta 4, X chromosome): involved in, IEA; ISO
- Trem2 (triggering receptor expressed on myeloid cells 2): involved in, IMP (occurs in macrophage; occurs in microglial cell; part of positive regulation of microglial cell activation) PMID:28802038

Genes annotated directly: involved in, ISO (7):
- Stat3 (signal transducer and activator of transcription 3)
- Adcy10 (adenylate cyclase 10)
- Myc (Myc proto-oncogene, bHLH transcription factor)
- Bcl2l1 (BCL2-like 1)
- Eno1 (enolase 1, alpha non-neuron)
- Tafazzin (tafazzin, phospholipid-lysophospholipid transacylase)
- Slc25a12 (solute carrier family 25 (mitochondrial carrier, Aralar), member 12)

Genes annotated directly: involved in, ISO; IEA (4):
Hnf1a, Map2k1, Ndufc2, Prkn
